GO term: protein serine/threonine kinase inhibitor activity
Species: Canis lupus familiaris
Database: Gene Ontology annotations
Description: Binds to and stops, prevents or reduces the activity of a protein serine/threonine kinase.
Identifier: GO:0030291
Parent terms: is a protein kinase inhibitor activity
Child terms with annotated genes: cyclin-dependent protein serine/threonine kinase inhibitor activity (9); cAMP-dependent protein kinase inhibitor activity (7); calcium-dependent protein kinase inhibitor activity (2)
Aspect: molecular function
Evidence codes: IBA biological aspect of ancestor; IEA electronic annotation

Genes annotated directly (3):
- INKA1 (inka box actin regulator 1): enables, IEA; IBA
- INKA2 (inka box actin regulator 2): enables, IEA; IBA
- PREX1 (phosphatidylinositol-3,4,5-trisphosphate dependent Rac exchange factor 1): enables, IBA

Genes annotated directly: enables, IEA (12):
ATAD3A, CIT, HSPA5, LRP6, MACROH2A1, PPEF2, PRKAR1A, RASIP1, RPTOR, SPRED1, SPRED2, TRIB3

Further genes annotated to more specific terms (17):
- CAMK2N1 (calcium/calmodulin dependent protein kinase II inhibitor 1)
- PRKAR1B (protein kinase cAMP-dependent type I regulatory subunit beta)
- CDKN1C (cyclin dependent kinase inhibitor 1C)
- CAMK2N2 (calcium/calmodulin dependent protein kinase II inhibitor 2)
- CDKN1B (cyclin dependent kinase inhibitor 1B)
- PRKAG2 (protein kinase AMP-activated non-catalytic subunit gamma 2)
- CASP3 (caspase 3)
- PRKAR2B (protein kinase cAMP-dependent type II regulatory subunit beta)
- HEXIM2 (HEXIM P-TEFb complex subunit 2)
- CDKN2D (cyclin dependent kinase inhibitor 2D)
- RAB13 (RAB13, member RAS oncogene family)
- PRKAR2A (protein kinase cAMP-dependent type II regulatory subunit alpha)
- INCA1 (inhibitor of CDK, cyclin A1 interacting protein 1)
- CDKN1A (cyclin dependent kinase inhibitor 1A)
- CDKN2C (cyclin dependent kinase inhibitor 2C)
- PKIA (cAMP-dependent protein kinase inhibitor alpha)
- CDKN2B (cyclin dependent kinase inhibitor 2B)
